GO term: positive regulation of type II interferon-mediated signaling pathway
Species: Xenopus tropicalis
Database: Gene Ontology annotations
Description: Any process that increases the rate, frequency or extent of an interferon-gamma-mediated signaling pathway.
Identifier: GO:0060335
Synonyms: positive regulation of immune interferon-mediated signaling pathway; positive regulation of interferon-gamma-mediated signalling pathway
Parent terms: is a positive regulation of cytokine-mediated signaling pathway; is a positive regulation of response to type II interferon; is a regulation of type II interferon-mediated signaling pathway
Regulates: positively regulates type II interferon-mediated signaling pathway
Aspect: biological process
Evidence codes: IBA biological aspect of ancestor

Genes annotated directly (2):
- nlrc5 (NLR family CARD domain containing 5): involved in, IBA
- parp9 (poly(ADP-ribose) polymerase family member 9): involved in, IBA
